Kinase: PKN3 (protein kinase N3)
Species: Homo sapiens
Database: KEA3, The Kinase Library library
Content: substrates predicted from peptide-array kinase motifs

Predicted substrates (889):
ABCB1, ABL1, ABL2, ABLIM1, ABR, ABRAXAS1, ABTB3, ACAP1, ACIN1, ACTA1, ACTA2, ACTB, ACTC1, ACTG1, ACTG2, ADAM17, ADCY6, ADD1, ADD2, ADD3, ADRA1A, ADRA1D, ADRB1, AEBP2, AGAP3,
AGO2, AHCTF1, AHNAK, AHNAK2, AJUBA, AKAP12, AKAP6, AKAP8, AKAP9, ALDH1A3, ALDH5A1, ALKBH5, ALPK3, AMPH, ANK3, ANKRD33B, ANKRD34A, ANKRD34B, ANKRD50, ANKS1A, APBB2, APTX, AQP2, AQP9, ARAP2,
ARFGEF2, ARFIP1, ARHGAP19, ARHGAP23, ARHGAP26, ARHGAP29, ARHGAP32, ARHGAP35, ARHGAP39, ARHGAP45, ARHGAP9, ARHGDIA, ARHGEF12, ARHGEF16, ARHGEF17, ARHGEF18, ARHGEF26, ARHGEF38, ARHGEF5, ARHGEF7, ARID3A, ARID5B, ARRB1, ARX, ASAP1,
ASH1L, ASXL1, ASXL2, ATF1, ATN1, ATOSB, ATP10B, ATP1A1, ATP1B4, ATP2B1, ATRX, ATXN2, ATXN2L, AURKB, AURKC, BAG6, BAZ1B, BCL7C, BCR, BEGAIN, BEST1, BICDL2, BIRC6, BIVM, BLNK,
BLTP1, BLTP2, BLVRA, BMI1, BMP2K, BMPER, BOD1L1, BRD2, BTK, CABLES1, CABLES2, CACNA1C, CAD, CAMKK1, CAMKK2, CAMSAP2, CARMIL1, CASKIN1, CASKIN2, CASP6, CBARP, CCDC120, CCDC80, CCDC86, CCDC88A,
CCDC88B, CCDC88C, CCNYL1, CCSER2, CD163L1, CD5, CD74, CDC25A, CDC25B, CDC25C, CDC42BPA, CDC42BPG, CDCA2, CDCA7, CDCA7L, CDCA8, CDK11A, CDK11B, CDK16, CDKN1B, CDR2L, CEP112, CEP128, CEP170, CEP170B,
CERT1, CFTR, CHERP, CHKB, CHRM1, CLCN2, CLK2, CLK3, CLPTM1, CLSPN, CMYA5, COBLL1, COMMD3-BMI1, CRACDL, CRACR2B, CREB1, CRYBG1, CTDP1, CTDSPL2, CTR9, CUL4A, CWC22, DAPK3, DAPP1, DCAF11,
DCLRE1C, DDA1, DDRGK1, DDX20, DDX39A, DDX3X, DEF6, DENND1C, DENND2C, DENND3, DENND4A, DENND4C, DEPDC5, DEPTOR, DES, DGKD, DGKZ, DHX15, DHX30, DIDO1, DISP2, DLC1, DLGAP4, DNM1L, DOCK5,
DOCK6, DOCK7, DOCK8, DPYSL2, DR1, DRD2, DRD3, DSN1, DSP, DST, DUOX1, DUSP10, DUSP7, DUSP9, DVL1, DVL2, DVL3, E2F1, E2F7, ECT2, EDNRA, EEF2K, EGFR, EHBP1L1, EI24,
EIF2D, EIF3E, EIF4B, EIF5B, ELFN1, EMC4, EP300, EP400, EPB41L4B, EPS8L1, EPS8L2, EPS8L3, ERBB2, ESPL1, ESR1, ESR2, ETHE1, ETS2, EWSR1, EXOC2, EXOC3L2, EXOSC1, EXPH5, EZR, FAM219A,
FAM47A, FAM53B, FARP2, FCER2, FERMT3, FGF1, FGG, FHOD1, FKBP15, FOXG1, FOXO1, FOXO4, FOXP1, FOXP4, FRMD4B, FRMD8, FRYL, FSCN1, FXYD1, FYCO1, GAB2, GABRB1, GABRB3, GALNT5, GANAB,
GAP43, GATA1, GATA2, GATA6, GEM, GEMIN2, GIT2, GJA1, GLI1, GLUL, GMDS, GNAZ, GOLGA3, GOLGA4, GPATCH2, GPR15, GPRIN1, GPSM2, GRIA1, GRIN1, GRIPAP1, GRK4, GRK7, GRM7, GRN,
GSDMD, GSK3A, GSK3B, GTSE1, H2BC3, HBP1, HCFC2, HEATR3, HERC1, HEXIM1, HIVEP1, HIVEP2, HIVEP3, HLA-A, HMBOX1, HNRNPL, HOOK1, HPS3, HPS5, HSD17B11, IER2, IFI16, IGF2BP3, IGHMBP2, IL1A,
ILF3, INCENP, INPPL1, INTS3, IQGAP2, IRAG2, IRS1, ITPR3, JADE3, KALRN, KANK1, KCNH2, KCNJ16, KCNK2, KCNK3, KCNK5, KCNK9, KCNN2, KCNQ1, KCTD10, KCTD3, KDM1A, KDM1B, KDM3A, KHDRBS1,
KIAA0930, KIDINS220, KIF19, KIF1C, KIF23, KIF27, KIF2A, KIF2C, KIF4A, KIFAP3, KLC2, KLF10, KMT2A, KMT2D, KNL1, KPNA3, KRCC1, KRT18, KRT19, LAD1, LARP1, LARP4B, LATS1, LATS2, LBR,
LDB1, LEMD2, LIMD2, LIMK1, LIMK2, LLGL1, LLGL2, LMBRD2, LMO7, LPAR1, LPCAT2, LRCH3, LRCH4, LRRFIP2, LTF, LYAR, LYL1, LYST, MACF1, MADD, MAGI1, MAK16, MAP1B, MAP3K11, MAP3K20,
MAP3K3, MAP4K1, MAP4K2, MAP4K3, MAP4K4, MAP7D3, MAP9, MAPKAP1, MARCKS, MARCKSL1, MATR3, MAZ, MCRIP1, MELK, MEPCE, MEX3C, MFF, MICAL3, MIDEAS, MIIP, MINK1, MISP3, MITF, MKI67, MLLT3,
MLXIPL, MOB3A, MORC3, MPP1, MPRIP, MRE11, MSH2, MSN, MSX2, MTCL1, MTCL2, MTMR10, MTSS2, MTUS1, MVB12A, MVD, MYBPC3, MYH15, MYH9, MYO10, MYO18A, MYO1E, MYO1F, MYO5B, MYO9B,
NAV1, NAV2, NAV3, NCAPD2, NCAPD3, NCAPH2, NCF1, NCK1, NCK2, NCKAP5, NCOR1, NCOR2, NDE1, NECTIN4, NEDD4L, NEK11, NEO1, NET1, NF1, NFATC1, NFATC2, NFATC2IP, NFIC, NFKB1, NFKB2,
NFX1, NGFR, NHSL1, NHSL3, NIFK, NIT2, NKX3-1, NLGN4X, NOLC1, NOP2, NOP56, NOS3, NOX5, NPM1, NRGN, NSD1, NSD2, NSFL1C, NUFIP2, NUMA1, NUMB, NUMBL, NUP107, OBSCN, OGFR,
OGT, OSBPL5, OXR1, P2RY2, PABIR1, PABPC1, PABPC1L2A, PABPC1L2B, PABPC3, PABPC4, PACSIN2, PAK4, PALLD, PARD3, PARD3B, PARN, PARVA, PCF11, PCNX1, PDCD4, PDE11A, PDE3A, PDE3B, PDE4A, PDE4B,
PDE4C, PDE4D, PDE7A, PDE7B, PDPK1, PDZK1IP1, PEBP1, PFAS, PFKFB2, PFKFB3, PFKL, PFKM, PFKP, PHACTR2, PHACTR4, PHF14, PHF2, PHLDB1, PHLPP2, PIANP, PIK3AP1, PIK3R5, PIKFYVE, PIMREG, PIN1,
PITPNB, PITPNM1, PITPNM2, PITPNM3, PKD2, PKP1, PKP3, PLCB3, PLCD3, PLCG1, PLCL2, PLD1, PLEC, PLEK2, PLEKHA5, PLEKHA6, PLEKHG3, PLEKHG4, PLEKHG4B, PLEKHM2, PLEKHN1, PLEKHO1, PLK1, PLPP2, PLPP6,
PLPP7, PLS3, PLXNB1, PML, POLR3D, POR, PPARGC1A, PPFIBP1, PPHLN1, PPIP5K2, PPM1H, PPP1R12A, PPP1R12C, PPP1R13L, PPP1R18, PPP1R3A, PPP1R3E, PPP1R3G, PPP2R5D, PPP4R4, PPP6R3, PRDM2, PREX1, PRICKLE2, PRICKLE3,
PRKAG2, PRKCQ, PRKD1, PRKD2, PRKD3, PRKDC, PRKRA, PRM2, PROSER2, PRPF31, PRPF38B, PRPSAP2, PRRC2A, PRRC2C, PSMA2, PSRC1, PTK2, PTK2B, PTK6, PTPN11, PTPN12, PTPN14, PTPN22, PTPRA, PTS,
PTTG1, PUM1, PXN, PYGB, PYGO2, QARS1, RAB11FIP2, RAB11FIP5, RAB25, RAB2A, RAB2B, RACGAP1, RALB, RALBP1, RAP1B, RAPGEF2, RAPGEF6, RAPH1, RARA, RARG, RASAL2, RASAL3, RASD2, RASGRP1, RASGRP2,
RASGRP3, RASGRP4, RASSF1, RBM14, RBM28, RBM34, RBM5, RDX, RECQL, REEP3, REEP4, RELA, REM2, REV1, REV3L, RGL2, RGS18, RHBDF1, RHOBTB3, RICTOR, RIF1, RIN2, RIPOR2, RMI1, RND3,
RNF217, ROCK1, ROCK2, RPGR, RPL27A, RPL28, RPL7L1, RPRD2, RPS27, RPS27L, RPS6, RPS6KA2, RPS6KA4, RPS6KA5, RRAD, RSBN1, RUBCN, RUNDC3A, RUNX2, RUNX3, RUSC2, S1PR1, S1PR4, SACK1H, SALL3,
SAMSN1, SART1, SASH3, SAV1, SBNO1, SBSPON, SCAF1, SEC23A, SEMA6A, SEMA6B, SENP6, SERPINB2, SETD2, SGTB, SH2D3A, SH3BP2, SH3PXD2A, SH3RF1, SHB, SHC1, SHISA2, SIPA1, SLA, SLAIN2, SLBP,
SLC12A5, SLC18B1, SLC20A1, SLC20A2, SLC4A4, SLC66A2, SLC8B1, SLC9A3, SLFN11, SLK, SMCHD1, SMPD3, SMTNL2, SNAI2, SNIP1, SNRPA1, SNX17, SON, SOWAHB, SOX9, SPAG5, SPATS2L, SPEG, SPEN, SPIRE1,
SPIRE2, SPNS1, SQSTM1, SRGAP2, SRPRA, SRRM2, SRSF10, SRSF2, SSH3, SSRP1, SSTR5, STAR, STARD13, STARD8, STK10, STK11IP, STK39, STON2, STX7, STYXL2, SUCO, SUGP2, SUPT16H, SUPT6H, SV2B,
SVIL, SYNE2, SYTL1, TACC2, TACC3, TACSTD2, TAF15, TALDO1, TAOK1, TAOK2, TASOR, TBC1D1, TBC1D10C, TBC1D22B, TBC1D30, TBC1D4, TBC1D7, TCF20, TEX2, TFAP2A, TFE3, TFEB, TFRC, TGFB1I1, TH,
THRAP3, THSD1, TICRR, TIMELESS, TIPE2, TJAP1, TJP2, TMED8, TMEM131, TMEM200A, TMEM214, TNFRSF11A, TNFRSF4, TNIK, TNNI3, TOP2A, TP53, TP53RK, TRA2A, TRA2B, TRAF2, TRAK1, TRAPPC14, TRIM17, TRIO,
TRMT11, TROAP, TRPC1, TRPC3, TRPC6, TRPM2, TRPM8, TRPS1, TRPV1, TRPV6, TUSC2, TUT7, TWIST1, UBE2J1, UBE2O, UBR5, UCKL1, UHRF1, UIMC1, URI1, UTP20, UVRAG, VANGL1, VCP, VGLL4,
VHL, VIPAS39, VIPR1, VIPR2, VIRMA, WAPL, WARS1, WASHC2A, WASHC2C, WDR44, WIPF2, WNK1, WNK4, XIRP1, XRCC6, YAP1, YBX3, YWHAB, YWHAG, YWHAZ, ZC3H11A, ZC3H11B, ZC3H13, ZC3HAV1, ZCCHC17,
ZDHHC5, ZFC3H1, ZFP36L1, ZFP90, ZFYVE26, ZNF185, ZNF318, ZNF395, ZNF407, ZNF592, ZNF609, ZNF622, ZNF687, ZZEF1
